Gene set: Trihexosylceramide (d18:1/9Z-18:1)
Species: Homo sapiens
Database: Harmonizome dataset HMDB Metabolites of Enzymes
Link: http://www.hmdb.ca/metabolites/HMDB04878
Set type: metabolite
Association: protein-metabolite associations by manual literature curation
Measurement: association by literature curation

Genes (62):
- LBP (lipopolysaccharide binding protein)
- ASAH1 (N-acylsphingosine amidohydrolase 1)
- GM2A (ganglioside GM2 activator)
- PIGQ (phosphatidylinositol glycan anchor biosynthesis class Q)
- GBA2 (glucosylceramidase beta 2)
- PIGP (phosphatidylinositol glycan anchor biosynthesis class P)
- GLTP (glycolipid transfer protein)
- PIGW (phosphatidylinositol glycan anchor biosynthesis class W)
- ASAH2B (N-acylsphingosine amidohydrolase 2B)
- PIGZ (phosphatidylinositol glycan anchor biosynthesis class Z (Gwada blood group))
- ACER1 (alkaline ceramidase 1)
- SMPD3 (sphingomyelin phosphodiesterase 3)
- PIGG (phosphatidylinositol glycan anchor biosynthesis class G (EMM blood group))
- UGCG (UDP-glucose ceramide glucosyltransferase)
- HEXB (hexosaminidase subunit beta)
- HEXA (hexosaminidase subunit alpha)
- PIGL (phosphatidylinositol glycan anchor biosynthesis class L)
- PIGU (phosphatidylinositol glycan anchor biosynthesis class U)
- PIGN (phosphatidylinositol glycan anchor biosynthesis class N)
- PIGK (phosphatidylinositol glycan anchor biosynthesis class K)
- PIGC (phosphatidylinositol glycan anchor biosynthesis class C)
- PIGV (phosphatidylinositol glycan anchor biosynthesis class V)
- B3GNT5 (UDP-GlcNAc:betaGal beta-1,3-N-acetylglucosaminyltransferase 5)
- CD1C (CD1c molecule)
- PIGY (phosphatidylinositol glycan anchor biosynthesis class Y)
- PIGA (phosphatidylinositol glycan anchor biosynthesis class A)
- CD1D (CD1d molecule)
- CPTP (ceramide-1-phosphate transfer protein)
- SMPD2 (sphingomyelin phosphodiesterase 2)
- GLTPD2 (glycolipid transfer protein domain containing 2)
- GLA (galactosidase alpha)
- NPC2 (NPC intracellular cholesterol transporter 2)
- A4GALT (alpha 1,4-galactosyltransferase (P1PK blood group))
- ACER2 (alkaline ceramidase 2)
- KLRB1 (killer cell lectin like receptor B1)
- PIGH (phosphatidylinositol glycan anchor biosynthesis class H)
- B3GALT5 (beta-1,3-galactosyltransferase 5)
- B3GALNT1 (beta-1,3-N-acetylgalactosaminyltransferase 1 (Globoside blood group))
- GALC (galactosylceramidase)
- GBA1 (glucosylceramidase beta 1)
- PIGX (phosphatidylinositol glycan anchor biosynthesis class X)
- CD1A (CD1a molecule)
- PLEKHA8 (pleckstrin homology domain containing A8)
- PLEKHA8P1 (pleckstrin homology domain containing A8 pseudogene 1)
- PIGB (phosphatidylinositol glycan anchor biosynthesis class B)
- PIGF (phosphatidylinositol glycan anchor biosynthesis class F)
- ENPP7 (ectonucleotide pyrophosphatase/phosphodiesterase 7)
- CD1E (CD1e molecule)
- ABCA7 (ATP binding cassette subfamily A member 7)
- CERS5 (ceramide synthase 5)
- PIGO (phosphatidylinositol glycan anchor biosynthesis class O)
- PIGT (phosphatidylinositol glycan anchor biosynthesis class T)
- GPAA1 (glycosylphosphatidylinositol anchor attachment 1)
- PIGM (phosphatidylinositol glycan anchor biosynthesis class M)
- SMPD1 (sphingomyelin phosphodiesterase 1)
- CERT1 (ceramide transporter 1)
- SMPD4 (sphingomyelin phosphodiesterase 4)
- CERS1 (ceramide synthase 1)
- PIGS (phosphatidylinositol glycan anchor biosynthesis class S)
- ASAH2 (N-acylsphingosine amidohydrolase 2)
- CD1B (CD1b molecule)
- GBGT1 (globoside alpha-1,3-N-acetylgalactosaminyltransferase 1 (FORS blood group))
